Organism: Drosophila melanogaster
Source: FlyEnrichr library Anatomy GeneRIF Predicted zscore
Set type: genes predicted for the term from their co-expression with genes already linked to it

Genes (16):
Cirl, dally, ed, fra, goe, Inx2, kkv, kug, N, noc, pk, sano, shg, vn, wg, Wnt5

Gene set: tracheal system
